Set: respiratory system cancer
Species: Homo sapiens
Database: Harmonizome dataset DISEASES Text-mining Gene-Disease Association Evidence Scores
Description: An organ system cancer located_in the respiratory system that is characterized by uncontrolled cellular proliferation in the respiratory tract. (Human Disease Ontology, DOID_0050615)
Set type: disease
Association: gene-disease associations from automated text-mining of biomedical literature
Measurement: association by text-mining

Genes (1646):
EGFR, TP53, ALK, NRAS, KRAS, HRAS, EML4, SMUG1, ERCC1, ENO2, GRP, AKT1, ERBB2, CYP1A1, NKX2-1, GSTM1, CDH1, PCSK9, CDKN2A, BIRC5, RRM1, CASP3, B4GALT5, ATP2C1, CCND1,
RASSF1, KRT19, TOP1, BAX, ROS1, VEGFA, MET, XRCC1, MMP9, MMP2, MYCL, FHIT, PTGS2, PDPN, MTOR, TYMS, PDLIM7, PCNA, GSTP1, GSTA1, GSTA2, GSTA4, ERCC2, GSTA3, CHRNA5,
GSTT4, GSTT1, PIK3CA, STAT3, PTEN, NAPSA, CHRNA3, TERT, COL18A1, IGF1R, VEGFC, CHGA, SYP, CIMIP1, CYP2A6, JUN, ANXA5, IL2, DUS2, ABCB1, NCAM1, CD79A, CASP9, ERBB3, BCL2L1,
MUC1, STK11, HNRNPA2B1, BCL2, APP, CD44, ABCC3, ABCG2, KIF5B, HIF1A, CCNB1, CDKN1A, CASP8, KRT7, SRC, CD4, PARP1, MDM2, RARB, PROM1, CLPTM1L, TNFSF10, CYP2E1, OGG1, XRCC3,
H2AX, EPHX1, FLT1, ALB, CD6, SLC5A7, CHRNB4, KDR, CSF3, RET, MYC, CSF2, DPYSL5, TGFB1, FGFR1, MIR21, FGF2, DNMT3B, HDAC9, MAGEA3, SOX2, SST, CYP2D6, HLA-A, CDK4,
SLC2A1, FN1, CADM1, ASCL1, PLAU, POMC, ATM, CD34, CYP2D7, CHRNA4, HSP90AA1, IGF1, BCL2L11, SCGB1A1, TNF, KRT20, DICER1, CDH2, DDR2, DAP, CDK2, DAPK1, RBM5, KRT5, PPIG,
ZHX2, ZEB1, FASLG, NOTCH1, IL6, ERBB4, HBA2, XIAP, ALPG, CYP2A13, ALPP, ALPL, AKR1B10, HPGDS, AVP, MVP, DHFR, XPC, BRD7, HBA1, DNMT1, SPP1, ESR1, SKP2, ANKRD11,
RB1, CXCL8, IGFBP3, CALCA, SEMA3B, SEMA3F, NMB, BRCA1, PTHLH, GART, BMI1, MMP7, CHEK1, KEAP1, FOS, GSTM3, NQO1, TYRO3, JPT1, TIMP1, MMP1, CDK1, AXL, AREG, GRPR,
AHR, CYP1B1, XAGE1B, CTNND1, TRPC7, CRYZ, MAPK3, SOD2, KCNH4, CDH13, S100A2, ERCC5, TMEM11, TYMP, EZH2, MTA1, B3GAT1, MGMT, HNRNPDL, TIMP2, RAD51, ACKR5, HNRNPC, GAPDH, DNTT,
CAV1, TAP1, CD82, CRP, EIF2AK3, ZMYND10, RPS6KB1, TNFRSF10B, DCK, CA9, GPX1, HYAL2, PXN, PRKDC, ACTB, ANXA1, CAT, HDGF, HLA-B, CTSB, CDKN1B, MKI67, FGFR2, TSPO, HSPA4,
KRT18, ABCC1, NTS, CTLA4, NFE2L2, EZR, H3-7, EIF4E, OSCP1, XPA, ICAM1, H3-3B, H3-3A, CDAN1, ENO1, RAC1, MAGEA1, ALDH1A1, RAC3, HYKK, HLA-C, CXCL12, CNN1, ACTG1, GSTM2,
PPARG, F2, SOX1, ESR2, HPD, FOXP3, SFTPC, PLK1, MAPK8, NPS, NANOG, MSLN, SFN, MIR17, PCSK7, CDC25C, IL1B, SRSF1, APEX1, ZNF135, B2M, PTGER4, ERCC4, MC1R, DPYD,
MAP2K1, PRDX1, DIABLO, IGHV3-30, WIF1, MAGEA4, ELANE, RUNX3, NAT2, CHFR, AKT2, MCM7, MMP8, MLH1, GPX4, GPX5, RECK, BECN1, IFNA1, FLT4, BIRC7, EPCAM, CTNNB1, RCVRN, SAT1,
NFKBIA, MCRIP2, FTL, LCK, BRMS1, BRMS1L, FTH1, EIF4EBP1, KRT8, NPRL2, TAGLN, FOXM1, AMPH, EPHA2, CD24, SSTR2, MIR210, ITGB1, TLR9, CFAP45, GLE1, TBX1, CTSD, BIRC2, MMP14,
PNMA2, PPP1R13L, C19orf48P, CYP1A2, ABI3BP, TRAF3, DMBT1, MMP12, CDK6, CABYR, GSTM4, IL2RA, MCM2, AFP, CD9, SHOX2, TF, CRMP1, MIR31, TWIST1, CYP2B6, MIR93, FOLR1, NMBR, RALBP1,
RRM2, APAF1, CXCR4, ITGA9, PGF, SP1, EGR1, HPSE, MIR145, SRY, CDA, AURKB, BIRC3, WNT7A, PTN, PLG, HDAC1, LOX, IL10, IFNA17, FSCN1, CD86, ILK, PTPA, RELA,
EIF3A, CEACAM6, WWOX, HSP90B1, RASSF5, PDGFRB, MTHFR, STMN1, BPIFA1, LGALS1, DDIT3, FSCN3, ID1, CXCL5, TP53BP1, TGFBR2, CASP7, CD74, XRCC6, FUT4, RALA, PDZD4, CACNA2D2, AIFM1, CDX2,
TFG, NBL1, SPAG9, UGT1A1, CCR7, CIP2A, SMARCA2, SCN10A, PDGFRA, SFTPB, IL1A, FSCN2, SLC7A5, TIMP3, CD80, IGF2, TNS1, NDUFC2, BRS3, CCNA1, SCGB3A1, GPC5, MSH2, PDCD4, PDYN,
TXNL1, WT1, ELAVL4, HGF, FPGS, SDC1, ESM1, CDC42, MAGEC1, COPS5, F3, DLEC1, SMAD2, ALDH3A1, DCXR, MMP11, TAC1, ROBO1, PEBP1, JAK2, KLK15, CSTA, MMP3, MIRLET7C, DHDH,
DKK1, DLC1, DYNLRB1, IFNA21, S100A4, CD68, HPGD, CALB2, TMEM8B, PARD6A, CXCR2, F8, CD83, NEDD9, CAMKK1, COLQ, SLC35F2, NME2, CDC25A, EPHB4, GAST, ANXA2, EPHB6, IL3, ZEB2,
PGR, CREB1, GOLIM4, MPO, AIMP2, TXN, OXA1L, HNF4A, HP, MMP10, PGRMC1, MUC4, DUSP6, CCND3, DLL4, HPR, MIF, UGT1A6, ADAM28, ABHD14A, RHAG, TP63, TLCD3A, PRR13, BAG6,
TKTL1, MIR183, HMGB1, GLB1, LYZ, TFRC, TUSC2, DDR1, CYP2F1, ETS1, BSG, E2F3, DESI2, RARS1, PSMA4, GGNBP2, ITGA3, SMARCA4, PPP2R2A, TNFRSF1A, FGF1, VIP, RIOX2, FASN, AXIN1,
LGALS7, ELAVL2, ASPH, NCOA1, PIGR, IL24, PDGFB, KLF6, EPO, KLRK1, SEZ6L, DVL3, PNMA1, PKM, GGT1, DVL1, SLC10A1, MX1, BRD3, EBF3, ACE, SMAD3, CDKN2B, ADA, THBS1,
CXCL10, PPIA, EGFL7, RBL2, CYP3A4, HTR3A, KCNAB2, GJA1, GATA5, CEACAM5, CCKBR, TNFRSF10A, GSR, ATG5, VEGFD, SERPIND1, DECR1, BAG1, SMAD4, SLC29A1, YARS1, ABCC2, CBL, HNRNPK, CTDSPL,
NOTCH4, PCBP4, MYL6, TK1, GGT2P, FOSL1, ABCC10, GLI1, ODC1, NEMF, TPBG, JPT2, WNT5A, XRCC4, CHRNA6, INSM1, FGF9, IDO1, SAA1, PRRC2A, MFSD2A, CCK, PTPRD, RPSA, PSG9,
MYB, KLK3, POLR1G, CFLAR, THY1, CEACAM1, CLCN3, TCF21, PTGES, ACP3, TMPRSS13, PCCA, POLD4, TIAM1, DROSHA, ATF3, KRT14, IFNA2, STAT1, IL32, WEE1, LGALS3, LYVE1, RHOB, MTDH,
DKK3, CCNE2, NDRG1, CRKL, FEN1, NKX2-8, CD276, WFDC2, ITGA11, LGALS3BP, JUP, RASSF8, SERPINB1, IL4, CTSL, CT83, TAPBP, PTPN11, TACC3, XRCC2, DPYSL3, NR2C2AP, SLPI, ELAVL1, AKT3,
YBX1, CD40, UMPS, CCL2, MIR203A, CEBPG, CCL21, HMOX1, CD27, MMP15, SFRP1, SALL4, AURKA, ITGA2, ZIC4, RNASEH2A, LAYN, TMEM88, ABCC4, FGF19, ARHGDIA, FAXDC2, NOTCH3, IREB2, CCNB2,
CXCL14, PRF1, FZD9, HMGA2, TNC, MUC5B, ANG, CCNE1, GGH, H4C3, H4C2, H4C1, H4C6, H4C5, H4C4, H4C12, H4C11, H4C9, H4C8, H4C15, RPS6, H4C14, THBD, SIRT1, WNT1,
EREG, H4C13, H4C16, TENM1, CXCL1, SPAM1, DNAH8, STOML2, UBE2C, UBA7, REEP5, PLA2G4A, INSR, PIDD1, WWTR1, GTF2H1, MANEA, HPCAL4, SOX4, MTAP, MIR222, ARHGAP1, EPB41L3, MAP4, HORMAD2,
PCBP1, SOCS3, ANKRD6, SHH, RPL31, HOXD3, INS, HPRT1, CLPTM1, ITGB4, NUCLEOLIN, S100P, LATS2, GZMB, FOXN1, TPI1, MAP2K4, PPP1CB, GATA6, KNG1, CDC6, IGFBP2, SLC34A2, TUBA1A, GSN,
SELE, CCL20, CXCL9, GHRH, PPP4C, TOP2A, MGAM, CCNA2, SCUBE3, SYT1, KIR3DL1, SERPINE1, MDC1, CCND2, ING4, UGT1A7, C1QBP, CETN1, MAP2, GPRC5A, WNT2, PPP1R13B, TOP3A, SFTPD, ITGAM,
NKD1, ELAVL3, SELP, CDCP1, MIR146A, PEBP4, TUBB, SATB1, DSC3, ANXA3, LTF, CDC25B, RPL22, DDC, PIGF, E2F1, EPHA7, LAPTM4B, TGFB2, XRCC5, NT5E, CCNH, CXCR1, ATG7, CTSS,
CSF1R, TM4SF1, ECT2, XPO5, CCDC6, PPM1D, ADAM8, GSK3B, EFEMP1, NES, NME1-NME2, STK26, ASB8, AGER, HOXA9, PDPK1, RTN1, RASSF2, GMNN, CYP4B1, BARHL2, IWS1, DSC2, H2BC7, H2BC4,
TFPI2, CHEK2, TDG, HTATIP2, SSTR3, CDC27, CTAG2, IFITM1, SIX3, PTTG1, YAP1, CFL1, CHRNB3, SMO, SEBOX, CASP2, ARHGEF18, GUSB, MDK, MCL1, SEMA4B, SERPINC1, USP7, FOXF1, DCT,
AKR1C3, MPIG6B, SELENOF, S100A9, SNAI1, FOXA2, MAGEB2, CHRNA9, SERPINB3, PTPRC, PTH, KLK11, LEP, EPOR, AKAP8, TUBB2A, NBPF10, HYAL1, ITGAV, ZBTB7A, ADAM9, UIMC1, AMD1, PIAS3, MBD4,
TGFBR3, HOXA1, MED19, VWA5A, IGF2R, HHIP, ARMC8, EPB41, GLYR1, IL18, CFH, NLE1, SPARC, G3BP1, TUSC1, EBAG9, NRP1, BUB1, CDKN1C, TTC12, PFN2, CYGB, NME4, VDAC1, CP,
MIR98, MAP4K1, EFNB2, RAD52, LEFTY1, BHLHE40, NME3, TFAP2A, OPCML, MLX, DNMT3A, CDC20, MST1, LDHA, NRP2, NR3C1, TBXAS1, HK2, DES, PPP2R1B, RAD23B, EPHA3, EGLN2, TMPRSS4, RAB5A,
AR, CLDN1, HLA-G, HEY1, RARRES1, IVL, EIF5A, PRKN, TJP1, DAND5, IL7, ALDOA, TPX2, VWF, NOLC1, PER1, SACK1A, HOXA5, UGT1A9, KRT15, MICA, CSN1S1, MIR137, SSX4, AKR1C1,
CARD17P, SSX4B, PTPN12, SSR1, GALNT14, CD69, GADD45A, PRKCI, TTR, ZFX, SULF2, STMN3, VCAN, LYPD3, JAK1, RALB, NUP153, HOXD9, NUF2, RBM6, FOXA1, UPRT, LRP1B, MGP, AGO2,
EFNA1, SRR, SEMA4A, UGT1A10, EEF2, DAAM2, GRB2, CALR, SECISBP2L, LRRC42, STK32A, ANKRD18A, PPP1R11, ZNF322, ZNF322P1, PARP3, FADD, C4BPA, UGT1A5, CDCA5, TBPL1, TRIT1, FOXN3, CLDN7, SSTR5,
MIB1, PCYT1A, TEK, NOCT, AKAP12, ABCE1, CCNY, UBE2K, MAPK14, NTM, FGFR3, MAP3K20, EXO1, MYO18B, USP1, MCAM, SULT1A1, DACT2, ANGPTL1, MAGEB1, THRB, S100A11, FGFR4, FGF10, TSG101,
RIC1, RELB, RASA1, S100A8, GOT2, CSNK1A1, LGALS8, CR2, MIR100, MYCN, BRCA2, GADD45B, IQGAP1, TLR4, ABI3, CXCR3, PIP, PHB1, MIR221, FOLR2, HMGA1, TMED7, ZNF544, SMDT1, ZSCAN22,
ZBTB6, TP53AIP1, VDR, KRT13, PTPRG, SZRD1, RPS6KB2, FOXJ3, RRM2B, BMP2, AHRR, IL15, ERCC3, PGK1, RRAD, MSH5, MRE11, LAP3, BRD2, MAGEA12, GCLC, NEK2, GPAT3, MAPK9, ITGA5,
ETS2, PHF20, TERF1, USP25, CALM3, HLA-F, HCG4P11, CALM2, AMFR, IGLV2-8, CBLL2, PRDX5, PRKCA, EIF4G1, NPPA, SFRP2, VEGFB, ARHGAP5, CRK, UBE2N, CCL19, BCAR1, HDAC6, TRIM28, STK3,
MTMR11, GABARAP, SARS1, IFNB1, DNAI7, NUMB, CALM1, EIF5A2, FEV, THBS2, LDHB, CASP6, CTCF, PHPT1, MCM6, H2BC26, GATA3, RAD17, H2BC18, CD40LG, BHLHE41, ADK, FZD6, GPC3, ACTN4,
ISG15, ADAM12, SNAI2, GNAT1, H2BC5, H2BC1, H2BC9, SNX1, UGT1A8, ANGPT1, SCRT1, ZNF79, SERPINB2, COX5A, KLK13, CD19, TGM2, UGT1A4, HSPB1, RTN4R, S100A6, ARHGAP19, KLF4, TPPP, HBE1,
CCL22, PTGIS, JUNB, ZNF16, POU5F1, MST1R, DAB2, IGFBP7, TMSB10, BAD, DDX21, ABCC5, IGSF3, ANTXR1, MIRLET7A3, ENG, NUDT1, RIPK4, RBM10, HMGB3, SDC2, PAOX, TGFBR1, CDH5, SFTPA2,
ID3, RICTOR, TRIM29, RGS11, GNAI2, FZD8, NHSL3, CAMSAP1, SHISA3, AREL1, ELMO3, INTS14, DGCR8, MAP2K3, MYCT1, ASXL1, CSE1L, FDX1, MIR96, E2F6, AGFG1, ANAPC16, CUL1, TFDP1, NKD2,
TIE1, ANGPT2, SLC19A1, OPRM1, LIMK1, BTG1, ACR, REST, MAGEA10, WDR48, UGT1A3, TGFA, RAD9A, ETV4, ING2, LZTS1, ROCK1, PLAAT3, IPO8, PTK2B, MMP19, MEOX2, HSP90AB1, CD63, RGS17,
SRI, NTRK2, BUB1B, BMX, PRIMA1, TGFB3, MIR22, PDCD5, SHC1, OAT, OCIAD2, LIG4, PPP2CA, BCL2L2, CASP10, DDX53, CTCFL, GRAP2, CASP5, HYAL3, DCTD, PPBP, SFTPA1, RAN, NEURL1B,
AQP1, SLC71A2, PIEZO2, SH3GL2, PRDM14, SBNO1, ATXN7L2, LAX1, TIFA, MIS18BP1, KHDC4, KISS1, SOX21, RBMS3, WNT2B, AGR2, TKTL2, FBXO17, GAL, FUT6, SSTR4, IL7R, PTPN13, PDCD1, YY1,
HK1, TMEM205, MYCLP1, GOT1, EIF4B, SMAD7, CILK1, MIR32, SDF4, FOXQ1, SLC35A2, POU3F2, SYK, POLK, NFKB1, CENPH, S100A7, LDHC, PPP2CB, SSRP1, TBL1XR1, PML, NEUROD1, BTC, USF2,
NKIRAS1, IL22RA1, NDUFS3, LGSN, BRAF, CANX, SSTR1, POLR2A, MIR197, SKP1, NDUFB11, TAGLN2, DEK, SLC28A1, CHKA, MACC1, KIT, ACLY, CD151, CD59, MCM4, EBF2, BNIP3, TSPYL1, DMTF1,
CYP2C9, DBNL, ATR, IFNG, TBC1D10A, ITPRIPL2, SUSD5, FRMD8, NDUFS4, IRS1, CHMP2A, REL, TP73, UBAP1, APCS, LTK, VCAM1, LMO3, CASP4, LTA, CDK7, MMD, ERAS, SHPRH, CA12,
DVL2, NRG1, PAX5, FAT3, TPM3, POU5F1B, PPP1CA, MIR10B, PYGM, PLAAT4, JUND, MIR184, ANPEP, SEMA3C, MT3, BABAM2, NLK, MT1A, CNTN1, SERPINF2, PIWIL1, SELENOO, ZMYND11, CRTC1, CTHRC1,
GPI, MEGF6, MTRR, MSN, KIF14, PLCH1, PKP1, CLDN4, FOXN4, BMP4, PSMD2, NDC80, SPRY1, POR, CXADR, GSS, RAD50, PPARD, METTL6, CTSH, VAV1, EIF4A2, ANKS1A, NSD3, CDK20,
PGD, EPHB1, PGAM1, PTCH1, MEN1, HNRNPA1, CYP2C19, IFT122, USP9X, EDN1, HOPX, JAK3, TG, STX8, HDAC2, IBSP, F10, ING3, TRAF6, DHRS11, KLK10, ENDOG, VASH1, IGLL5, SLC31A1,
PSMD4, NICN1, PPP1R10P1, COX7B2, RPA3, PTK6, PAX8, CDH3, KDM2A, CPM, SKIL, MIR186, SLC25A21, MTA3, MIR192, ING1, ARHGAP17, PLEKHG5, SEC62, ALDH2, PDCD1LG2, ZKSCAN7, DACH1, ZBTB3, RBX1,
GRAMD4, ITGB8, VIL1, UBE2H, KMT2A, CDH6, L1CAM, KIR2DL3, POLL, IL17A, SELENOS, PINX1, C16orf89, DCUN1D5, SAXO1, KIF11, CRH, RAPGEF5, EMP1, PALM2AKAP2, SSNA1, CCR6, PTER, RNASE1, PYM1,
MIR19A, FAM13A, PRDX4, VCP, MRI1, CA4, SNIP1, BRDT, MRM2, SERPINA1, LIG3, MMP13, COX7A1, HOXB2, MNX1, CA5BP1, COMT, CCDC27, FLT3, EVX2, KAT5, PRC1, RAB37, DOK4, AVPR1B,
TNFSF9, TLR3, PDXK, LRRN4, TEX101, FLOT1, DSG3, GLRX3, IGLV3-10, PRMT5, TKT, ALCAM, PPP2R5B, CLDN18, PLEKHN1, ARHGAP9, ARHGAP18, AKR1C4, SPSB1, AK6, FDFT1, CCL13, ACSL1, TCF4, ALDH1A3,
NEK8, MPZL2, GIMAP4, DNM1L, ZFAND5, IKBIP, PPP5C, STYK1, MAPKAPK2, EBF1, HAUS3, RGCC, USF3, GPR162, ROCK1P1, PHACTR3, TSC2, DCUN1D1, ZNF875, PRKD3, UBP1, CRYAB, MRPS7, TPPP3, ENTPD8,
ADAMTS9, PRKCE, TARS1, MIR26B, NNAT, AP5M1, USP22, GCSH, CLEC10A, CSRNP1, FERMT1, MAP1LC3A, EEF1A2, TLR8, C12orf57, ULBP1, NNMT, ADGRB3, KLF5, ABCC11, FES, DEPDC1B, FOXO1, RTN4, MACF1,
ZNF224, RPL27A, PAX2, ST7L, TSPAN1, APOLD1, HSPA2, PPCS, SRP72, SPDL1, C21orf58, TAF5, OR2H1, ECHDC3, FMR1NB, KGD4, BIK, SERPINB9, PPP6C, IGLV2-14, RER1, FUT7, CSTB, FAT4, EPHA1,
PKN1, CSMD3, CPEB1, EML1, CTNND2, LEF1, RCHY1, PHC2, NDUFS7, DUSP3, PSMB4, PCSK1, RACK1, GTF2H4, TMED4, GAS6, FOXC2, FERMT2, AQP3, RFK, CIB1
